lateral forebrain bundle telencephalon
Danio rerio, Alliance of Genome Resources curated wild-type expression

Portion of the lateral forebrain bundle that lies in the telencephalon.

Identifier: ZFA:0000779
Synonyms: lateral forebrain bundles telencephalon
Parent terms: is a telencephalic white matter; part of lateral forebrain bundle
Aspect: zebrafish anatomy

Genes expressed here (1):
- calb2b (calbindin 2b): (Adult, immunohistochemistry) PMID:16320255
